Cafe-au-lait spot
Homo sapiens, Human Phenotype Ontology gene annotations

Cafe-au-lait spots are hyperpigmented lesions that can vary in color from light brown to dark brown with smooth borders and having a size of 1.5 cm or more in adults and 0.5 cm or more in children.

Identifier: HP:0000957
Synonyms: Cafe au lait spots; Cafe-au-lait macule; Cafe-au-lait macules
Parent terms: is a Hypermelanotic macule
Child terms with annotated genes: Few cafe-au-lait spots (12); Multiple cafe-au-lait spots (60)

Genes with this phenotype in their diseases (91):
- TOMM7 (translocase of outer mitochondrial membrane 7): Garg-Mishra progeroid syndrome (OMIM:620601, 1/1)
- RET (ret proto-oncogene): pheochromocytoma (OMIM:171300)
- COPB1 (coat protein complex I subunit beta 1): Baralle-Macken syndrome (OMIM:619255, 1/6)
- SPRED1 (sprouty related EVH1 domain containing 1): Legius syndrome (OMIM:611431, 62/62)
- SHOC2 (SHOC2 leucine rich repeat scaffold protein): Noonan syndrome-like disorder with loose anagen hair 1 (OMIM:607721, 1/8)
- PPP1CB (protein phosphatase 1 catalytic subunit beta): Noonan syndrome-like disorder with loose anagen hair 2 (OMIM:617506, 1/4)
- TOP3A (DNA topoisomerase III alpha): microcephaly, growth restriction, and increased sister chromatid exchange 2 (OMIM:618097, 8/10)
- RAF1 (Raf-1 proto-oncogene, serine/threonine kinase): LEOPARD syndrome 2 (OMIM:611554); Noonan syndrome 5 (OMIM:611553, 4/22)
- IFNG (interferon gamma): tuberous sclerosis 2 (OMIM:613254)
- ANAPC1 (anaphase promoting complex subunit 1): Rothmund-Thomson syndrome type 1 (OMIM:618625, 3/10)
- NF1 (neurofibromin 1): Neurofibromatosis type 1 due to NF1 mutation or intragenic deletion (ORPHA:363700, very frequent); spinal neurofibromatosis (OMIM:162210, 5/8)
- EP300 (EP300 lysine acetyltransferase): Rubinstein-Taybi syndrome due to CREBBP mutations (OMIM:180849)
- KMT2D (lysine methyltransferase 2D): Kabuki syndrome 1 (OMIM:147920)
- BRAF (B-Raf proto-oncogene, serine/threonine kinase): Noonan syndrome 1 (OMIM:163950, 10/107)
- FANCD2 (FA complementation group D2): Fanconi anemia complementation group D2 (OMIM:227646, 2/29)
- FANCA (FA complementation group A): Fanconi anemia complementation group A (OMIM:227650)
- CREBBP (CREB binding lysine acetyltransferase): Rubinstein-Taybi syndrome due to CREBBP mutations (OMIM:180849)
- IGF1 (insulin like growth factor 1): Growth delay due to insulin-like growth factor type 1 deficiency (ORPHA:73272, occasional)
- DHX30 (DExH-box helicase 30): neurodevelopmental disorder with severe motor impairment and absent language (OMIM:617804, 1/12)
- SMARCA2 (SWI/SNF related BAF chromatin remodeling complex subunit ATPase 2): intellectual disability-sparse hair-brachydactyly syndrome (OMIM:601358, 1/3)
- PHIP (PHIP subunit of CUL4-Ring ligase complex): PHIP-related behavioral problems-intellectual disability-obesity-dysmorphic features syndrome (OMIM:617991); PHIP-related behavioral problems-intellectual disability-obesity-dysmorphic features syndrome (ORPHA:589905, frequent)
- NF2 (NF2, moesin-ezrin-radixin like (MERLIN) tumor suppressor): NF2-related schwannomatosis (OMIM:101000, 158/355)
- CAPRIN1 (cell cycle associated protein 1): neurodevelopmental disorder with language impairment, autism, and attention deficit-hyperactivity disorder (OMIM:620782, 2/12)
- PTPN11 (protein tyrosine phosphatase non-receptor type 11): LEOPARD syndrome 1 (OMIM:151100, 9/9); Noonan syndrome 1 (OMIM:163950, 10/107)
- TSC2 (TSC complex subunit 2): tuberous sclerosis 2 (OMIM:613254)
- VHL (von Hippel-Lindau tumor suppressor): pheochromocytoma (OMIM:171300)
- NRAS (NRAS proto-oncogene, GTPase): Noonan syndrome 6 (OMIM:613224, 5/14)
- CDKN1C (cyclin dependent kinase inhibitor 1C): Silver-Russell syndrome due to a point mutation (ORPHA:397590, occasional)
- WASF1 (WASP family member 1): neurodevelopmental disorder with absent language and variable seizures (OMIM:618707, 2/4)
- GINS3 (GINS complex subunit 3): Meier-Gorlin syndrome 9 (OMIM:621512, 1/7)
- PALB2 (partner and localizer of BRCA2): Fanconi anemia complementation group N (OMIM:610832, 11/11)
- SOX10 (SRY-box transcription factor 10): Waardenburg syndrome type 2E (OMIM:611584)
- H4C5 (H4 clustered histone 5): Tessadori-Van Haaften neurodevelopmental syndrome 3 (OMIM:619950, 1/17)
- HEPACAM (hepatic and glial cell adhesion molecule): Macrocephaly-intellectual disability-autism syndrome (ORPHA:210548, occasional)
- STEAP3 (STEAP3 metalloreductase): severe congenital hypochromic anemia with ringed sideroblasts (OMIM:615234, 1/3); Severe congenital hypochromic anemia with ringed sideroblasts (ORPHA:300298, occasional)
- PTEN (phosphatase and tensin homolog): Macrocephaly-intellectual disability-autism syndrome (ORPHA:210548, occasional)
- MEN1 (menin 1): multiple endocrine neoplasia type 1 (OMIM:131100)
- TAF4 (TATA-box binding protein associated factor 4): intellectual developmental disorder, autosomal dominant 73 (OMIM:620450, 1/1)
- SKIC2 (SKI2 subunit of superkiller complex): Trichohepatoenteric syndrome (ORPHA:84064, occasional)
- MED12 (mediator complex subunit 12): blepharophimosis - intellectual disability syndrome, MKB type (OMIM:300895)
- DOT1L (DOT1 like histone lysine methyltransferase): Nil-Deshwar neurodevelopmental syndrome (OMIM:621265, 1/4)
- SH3PXD2B (SH3 and PX domains 2B): Frank-Ter Haar syndrome (OMIM:249420, 1/1)
- MTOR (mechanistic target of rapamycin kinase): Macrocephaly-intellectual disability-neurodevelopmental disorder-small thorax syndrome (ORPHA:457485, occasional); macrocephaly-intellectual disability-neurodevelopmental disorder-small thorax syndrome (OMIM:616638, 3/4)
- BRCA2 (BRCA2 DNA repair associated): Fanconi anemia complementation group D1 (OMIM:605724, 4/7)
- PCNT (pericentrin): microcephalic osteodysplastic primordial dwarfism type II (OMIM:210720)
- CLCN7 (Cl-/H+ antiporter 7): hypopigmentation, organomegaly, and delayed myelination and development (OMIM:618541, 1/2)
- KITLG (KIT ligand): hyperpigmentation with or without hypopigmentation, familial progressive (OMIM:145250); Waardenburg syndrome 2F (OMIM:619947, 1/1)
- MAP2K1 (mitogen-activated protein kinase kinase 1): Noonan syndrome 1 (OMIM:163950, 10/107)
- SLF2 (SMC5/6 complex localization factor 2): Atelis syndrome 1 (OMIM:620184, 3/7)
- KDM6A (lysine demethylase 6A): Kabuki syndrome 1 (OMIM:147920)
- FANCL (FA complementation group L): Fanconi anemia complementation group L (OMIM:614083, 1/1)
- IRF1 (interferon regulatory factor 1): immunodeficiency 117 (OMIM:620668, 1/2)
- ATM (ATM serine/threonine kinase): ataxia telangiectasia (OMIM:208900)
- SLC9A1 (solute carrier family 9 member A1): Lichtenstein-Knorr syndrome (OMIM:616291, 2/3)
- CEP57 (centrosomal protein 57): mosaic variegated aneuploidy syndrome 2 (OMIM:614114, 1/4)
- LZTR1 (leucine zipper like post translational regulator 1): Noonan syndrome 10 (OMIM:616564, 1/7); Noonan syndrome 2 (OMIM:605275, 1/7)
- MAX (MYC associated transcriptional regulator X): pheochromocytoma (OMIM:171300)
- CRNKL1 (crooked neck pre-mRNA splicing factor 1): progressive microcephaly with simplified gyral pattern and cerebellar hypoplasia (OMIM:621436, 1/1)
- UBR5 (ubiquitin protein ligase E3 component n-recognin 5): neurodevelopmental disorder with speech delay and behavioral abnormalities (OMIM:621372, 9/9)
- SLX4 (SLX4 structure-specific endonuclease subunit): Fanconi anemia complementation group P (OMIM:613951, 1/4)
- MAP2K2 (mitogen-activated protein kinase kinase 2): cardiofaciocutaneous syndrome 4 (OMIM:615280, 3/9)
- UBAP2L (ubiquitin associated protein 2 like): neurodevelopmental disorder with impaired language, behavioral abnormalities, and dysmorphic facies (OMIM:620494, 2/2)
- NBN (nibrin): Nijmegen breakage syndrome (OMIM:251260)
- KIF1B (kinesin family member 1B): pheochromocytoma (OMIM:171300)
- FANCI (FA complementation group I): Fanconi anemia complementation group I (OMIM:609053, 3/3)
- SKIC3 (SKI3 subunit of superkiller complex): trichohepatoenteric syndrome 1 (OMIM:222470, 2/12); Trichohepatoenteric syndrome (ORPHA:84064, occasional)
- TSC1 (TSC complex subunit 1): tuberous sclerosis 1 (OMIM:191100)
- PLAG1 (PLAG1 zinc finger): Silver-Russell syndrome due to a point mutation (ORPHA:397590, occasional)
- ABCC9 (ATP binding cassette subfamily C member 9): intellectual disability and myopathy syndrome (OMIM:619719, 1/6)
- MDGA2 (MAM domain containing glycosylphosphatidylinositol anchor 2): developmental and epileptic encephalopathy 122 (OMIM:621608, 1/1)
- IGF2 (insulin like growth factor 2): Silver-Russell Syndrome 1 (OMIM:180860); Silver-Russell syndrome due to a point mutation (ORPHA:397590, occasional)
- NAV3 (neuron navigator 3): neurodevelopmental disorder with poor or absent speech, dysmorphic facies, and behavioral abnormalities (OMIM:621182, 1/1)
- FANCE (FA complementation group E): Fanconi anemia complementation group E (OMIM:600901)
- TMEM127 (transmembrane protein 127): pheochromocytoma (OMIM:171300)
- FANCF (FA complementation group F): Fanconi anemia complementation group F (OMIM:603467, 3/3)
- YWHAZ (tyrosine 3-monooxygenase/tryptophan 5-monooxygenase activation protein zeta): Popov-Chang syndrome (OMIM:618428, 1/1)
- BUB1 (BUB1 mitotic checkpoint serine/threonine kinase): microcephaly 30, primary, autosomal recessive (OMIM:620183, 1/2)
- CWC27 (CWC27 spliceosome associated cyclophilin): metaphyseal chondrodysplasia-retinitis pigmentosa syndrome (OMIM:250410, 2/10); Brachydactyly-short stature-retinitis pigmentosa syndrome (ORPHA:166035, occasional)
- MAPK1 (mitogen-activated protein kinase 1): Noonan syndrome 13 (OMIM:619087, 1/7)
- GeneID:105259599: Silver-Russell Syndrome 1 (OMIM:180860)
- KDM6B (lysine demethylase 6B): neurodevelopmental disorder with coarse facies and mild distal skeletal abnormalities (OMIM:618505, 5/15)
- CACHD1 (cache domain containing 1): Davis-Wells syndrome (OMIM:621566, 1/6)
- BLM (BLM RecQ like helicase): Bloom syndrome (OMIM:210900); Bloom syndrome (ORPHA:125, frequent)
- HMGA2 (high mobility group AT-hook 2): Silver-Russell syndrome due to a point mutation (ORPHA:397590, occasional)
- UBR1 (ubiquitin protein ligase E3 component n-recognin 1): Johanson-Blizzard syndrome (OMIM:243800, 1/1)
- POLE (DNA polymerase epsilon, catalytic subunit): intrauterine growth retardation, metaphyseal dysplasia, adrenal hypoplasia congenita, genital anomalies, and immunodeficiency (OMIM:618336, 5/15)
- CHD8 (chromodomain helicase DNA binding protein 8): intellectual developmental disorder with autism and macrocephaly (OMIM:615032, 1/10)
- FANCC (FA complementation group C): Fanconi anemia complementation group C (OMIM:227645, 3/3)
- WBP11 (WW domain binding protein 11): vertebral, cardiac, tracheoesophageal, renal, and limb defects (OMIM:619227, 1/9)
- ESCO2 (establishment of sister chromatid cohesion N-acetyltransferase 2): Roberts-SC phocomelia syndrome (OMIM:268300)
- CBL (Cbl proto-oncogene): CBL-related disorder (OMIM:613563, 1/3)

Genes in whose patients this phenotype was looked for and not seen (4):
- BRAF : cardiofaciocutaneous syndrome 1 (OMIM:115150, 0/2)
- KRAS : cardiofaciocutaneous syndrome 1 (OMIM:115150, 0/2)
- MAP2K1 : cardiofaciocutaneous syndrome 1 (OMIM:115150, 0/2)
- MAP2K2 : cardiofaciocutaneous syndrome 1 (OMIM:115150, 0/2)

Further genes annotated to more specific terms (45):
ABCB6, AKT1, ARL6IP6, BRCA1, BRIP1, BUB1B, BUB3, CDK4, CIB1, ERCC4, FAAP100, FANCB, FANCG, FANCM, GNA11, GNB2, IL7, KDM5C, KRAS, LRRC7, MAD2L2, MAN1B1, MLH1, MSH2, MSH6,
NDC1, PDE11A, PLXND1, PMS2, PRKAR1A, RAD51, RAD51C, RBBP8, RERE, REV3L, RFWD3, RFX7, SET, TMC6, TMC8, TP63, TRIP13, TWIST2, UBE2T, XRCC2
